Organism: Homo sapiens
Source: KEA3, GTEx.coexp library
Content: genes co-expressed with the kinase across GTEx samples

Co-expressed genes (300):
UBAC1, SYNPO2L, KPNA4, COX6A2, DUSP3, COX17, HADHA, PPP1R3A, TRIM54, HCCS, TMOD1, FILIP1, ASB11, EYA4, SLN, EGLN1, VDAC1, RWDD2B, CYB5R1, DUSP29, CAP2, PLAA, KLHL34, PGM1, LINGO4,
CUTC, FUNDC2, ASB2, UCP3, TMEM143, RPUSD4, POPDC1-AS1, UBE2D3-AS1, DCAF6, CUL5, PACSIN3, PYGM, PLPP7, PCBD2, HSPB2, SLC29A2, DOK7, KLHL38, AIMP2, MACROD1, PPP1R27, LDB3, GNPAT, POPDC3, ADSL,
PRKRA, ITIH6, STAC3, GTPBP8, LMOD2, MYL11, TNNC2, EMC6, PDHX, TMOD4, NEXN, SLC2A4, GYS1, UBE2D4, TRDN, PSMC1, ENDOG, SH3BGR, KEAP1, TNNT3, KCNJ11, TTN, NDUFV3, TRIM52-AS1, MYL1,
SAMM50, ACTN2, KLHL41, PHYH, MYPN, PRKAA2, FASTKD5, HMGN3-AS1, RPP14, IP6K3, AK1, EEF1A2, COQ8A, ZNF41, AFG3L2, MRLN, PCNT, LRRC39, ANKRD23, LRRC20, UQCRFS1, KLHL30, UNC45B, ASB10, SYNPO,
FEM1A, CKM, PRKACA, TNNT1, MRPL15, NDUFB9, MYBPC1, USP28, RBM24, TRPT1, KBTBD12, RAD23A, CMYA5, NDUFB10, PPP3CC, GMPR, PHKA1, TRIM72, RRAGD, SMPX, SMYD1, NT5C1A, RNFT1-DT, ART1, NIPSNAP3B,
EPM2A, SMIM26, PDLIM3, P2RX6, DUSP26, CLTCL1, PRKAG3, C19orf47, USP13, SLCO5A1, EIF2B3, PPP2R3B, CUL4A, FSD2, STRIT1, MAFA, SRL, UBE3A, BCL2L13, CACNG1, CACNA1S, TMEM38B, NFU1, PRKAR2A, RAB12,
CDC37L1, ZNF106, MYOM1, ENO3, CHCHD3, FXR1, UTP11, OBSCN, ARIH2, MAPDA, WWP1, TNNI2, USO1, ASB16, HJV, PDE4DIP, CAND2, LMOD3, ADSS1, ABRA, MYO18B, PPTC7, RILPL1, MAPK12, PDLIM5,
TNNI1, PERM1, CFAP61, SCHIP1, PITX3, CLIC5, MRPS9, MRPS18A, MB, FBXO40, PROB1, PGPEP1L, PHKG1, CAV3, COX10, POPDC1, DUSP13B, SIX4, STYXL2, SGCG, SIX1, ART3, TAF12-DT, GOT2, BTBD1,
SRPK3, ASB8, TXLNB, RPP25L, TMEM201, MYOZ1, PFKM, COX7A1, IDI2, SLC25A12, NFE2L1, MYOT, COPS5, C10orf71, PHTF2, PRKN, TMEM11, SPAG7, CKMT2, XIRP2, MYOM3, E2F6, DNASE1L1, MYBPC2, OGDH,
FYCO1, CACNG6, ANKRD39, CFL2, KCNA7, RYR1, RNF123, ACTA1, ZC3HC1, SLC25A4, FHL3, PARVB, JSRP1, NDUFS1, LRRC14B, RAPSN, MYH7, OPTN, TACC2, HADHB, SYPL2, TNNC1, MDH2, POLR3GL, COQ10A,
TMEM38A, MYOM2, LRRC2, MRPS18B, TCAP, SGCA, FXR2, CASQ1, LBX1, VWA8, PSMD7, LRRC47, MNAT1, ZYG11B, APOBEC2, UBR3, JPH1, ANO5, CHRNB1, PTGES3L, FITM1, PTP4A3, NIPSNAP2, KPNA1, TMEM233,
OGFOD1, SUCLA2, RGS9BP, SPTB, CAVIN4, TRIM63, KLHL40, NNT, CCDC43, RPL3L, C22orf39, PRECSIT, SMTNL2, MTLN, ASB12, ATP2A2, CACNA2D1, KPNA3, ALKBH5, ECPAS, NRAP, MYO18A, MRPS7, DTWD2, ILRUN

Kinase: ALPK3 (alpha kinase 3)
